Organism: Mus musculus
Source: miEAA, miRTarBase mature

microRNAs (5):
- mmu-miR-181a-5p
- mmu-miR-30e-5p
- mmu-miR-425-5p
- mmu-miR-324-3p
- mmu-let-7b-5p

microRNA set: Lpgat1
